Relations of Homo sapiens NT5C1A in curated interaction databases, through Pathway Commons

NT5C1A interacts with A2ML1 (BioGRID) [PMID 33961781]; ACP3 (BioGRID) [PMID 33961781]; ALOX12B (BioGRID) [PMID 33961781]; ARSA (BioGRID) [PMID 33961781]; ATP12A (BioGRID) [PMID 33961781]; CDC37 (IntAct/BioGRID) [PMID 32296183]; CTSD (BioGRID) [PMID 33961781]; CTSH (BioGRID) [PMID 33961781]; GDPD3 (BioGRID) [PMID 33961781]; GM2A (BioGRID) [PMID 33961781]; HCRTR2 (BioGRID) [PMID 33961781]; HNRNPU (IntAct/BioGRID) [PMID 30021884]; ICAM1 (IntAct/BioGRID) [PMID 28514442, 33961781]; IVL (BioGRID) [PMID 33961781]; KLHL24 (BioGRID) [PMID 33961781]; KLHL8 (BioGRID) [PMID 33961781]; LCN2 (BioGRID) [PMID 33961781]; NCCRP1 (BioGRID) [PMID 33961781]; NPY2R (IntAct/BioGRID) [PMID 28514442, 33961781]; NTAQ1 (IntAct/BioGRID) [PMID 25416956, 31515488, 32296183]; PM20D1 (BioGRID) [PMID 33961781]; S100A9 (BioGRID) [PMID 33961781]; SCPEP1 (BioGRID) [PMID 33961781]; SDR9C7 (BioGRID) [PMID 33961781]; SLC22A4 (BioGRID) [PMID 33961781].
NT5C1A interacts with TGM1 (BioGRID) [PMID 33961781].